Transcription factor: Zfp280c (zinc finger protein 280C)
Species: Mus musculus
Database: DoRothEA, low-confidence levels D and E
Confidence scale: A (highest, curated) to E (lowest, predicted from motifs or co-expression)

Confidence E, positive mode of regulation (352):
2310057M21Rik 2700049A03Rik 3110001I22Rik 4833420G17Rik 5730480H06Rik Acap2 Acvr2a Adnp2 Adpgk Afg2a Ago3 Akap11 Alg10 Alg9 Anapc1 Anapc4 Angel2 Ankhd1 Ap4e1 Aqr Arid2 Ark2n Atad2b Atf2 Atp11c
Atr Avl9 BC055324 Bclaf1 Bclaf3 Bdp1 Brd10 Cand1 Carnmt1 Casp2 Ccar1 Ccdc122 Ccdc66 Ccdc88a Ccnt2 Cdc27 Cdk12 Celf1 Cep43 Cep83 Cfap69 Chic1 Ckap5 Cnot2 Cnot6
Cnot9 Cog3 Cox18 Cpsf6 Creb1 Crebzf Crlf3 Cstf3 Ctdspl2 Cul5 Dcaf17 Ddhd1 Ddhd2 Ddx20 Ddx46 Ddx55 Dennd6a Dhx36 Dicer1 Dnajb14 Dnm1l Dop1a Dpy19l3 Ecd Edrf1
Efr3a Eif4enif1 Elk4 Eml4 Ep400 Epm2aip1 Etnk1 Exog Exosc8 Exosc9 Fam120c Fam133b Fam91a1 Far1 Fastkd2 Fbxo22 Fbxw8 Fktn Flvcr1 Foxj3 Frs2 Fsaf1 Fubp1 G2e3 Gcfc2
Glmn Gls Gon4l Gopc Gpatch2 Gpr180 Gstcd Gtf2h3 Gtf3c3 Haus6 Heatr1 Hectd2 Hmg20a Hnrnpdl Hsf2 Ilf3 Ino80 Ints2 Kansl1 Kin Krit1 Krr1 Larp4b Lats1 Lemd3
Lrch3 Lrig2 Lrrc40 Lrrc7 Ltn1 Magohb Map3k2 Map3k7 Mapk8 Mapkapk5 Marchf1 Marchf7 Maskbp3 Mcm9 Mdm4 Med14 Med23 Med6 Mettl8 Mfsd8 Mier1 Mllt10 Mob1b Mon2 Mrpl42
Mtap Mtf2 Mtmr9 Mtpap Mtrex Mtx3 Mynn Mysm1 Naa16 Naa25 Naa35 Ncbp1 Nhlrc2 Nktr Noc3l Nol8 Nol9 Nom1 Npat Nr2c1 Nr2c2 Nup107 Nup155 Nup160 Nup205
Nup54 Nup58 Odf2l Odr4 Otud4 Otud6b Pan3 Paxbp1 Paxip1 Pds5b Pex1 Phf20l1 Pias2 Pibf1 Pkn2 Pnpt1 Poc5 Poglut1 Pole2 Polr3a Pot1a Pot1b Pphln1 Ppip5k2 Ppp4r3a
Ppp6r3 Prdm5 Prkaa1 Prmt3 Prpf4b Psma3 Pspc1 Ptbp2 Ptcd3 Purb Pus7l Pyroxd1 Qtrt2 Rab11fip2 Rab2b Rapgef6 Rars2 Rasa2 Rbm25 Rbm26 Rbm27 Rbm28 Rfc3 Rfwd3 Rfx7
Rfxap Rif1 Rint1 Rnf138 Rnf138rt1 Rpap2 Rprd1a Rspry1 Rufy2 Rufy3 Ryk Saal1 Scaf11 Scaf8 Scfd1 Sclt1 Scyl2 Sdccag8 Sec22a Sec23ip Sec61a2 Senp1 Senp6 Senp7 Setdb1
Setx Siah1a Siah1b Slc25a32 Slc30a6 Slc30a7 Slc38a9 Slf1 Smad5 Smarcad1 Smc5 Sp3 Srsf10 Srsf11 Taf1 Taf2 Tas2r103 Tas2r109 Tas2r110 Tas2r113 Tas2r115 Tas2r116 Tas2r117 Tas2r123 Tas2r125
Tas2r129 Tas2r140 Tasor Tasor2 Tbce Tcerg1 Tent2 Tex10 Thumpd2 Tmem138 Tmem161b Tmem168 Tmem267 Tmem67 Tmem87b Tmx3 Tnks Tnpo1 Tnpo2 Tnrc6a Tpp2 Trappc13 Trappc6b Trdmt1 Trim33
Trit1 Trmt11 Trmt13 Trnt1 Tsen2 Ttc17 Tubgcp3 Tyw5 U2surp Uba5 Uba6 Ubp1 Uimc1 Usp14 Usp33 Usp45 Usp49 Utp15 Utp20 Utp6 Vps13c Vps36 Vps54 Washc4 Wdr11
Wdr36 Wdr70 Wdr75 Wrn Xpo4 Ythdc2 Zbtb35 Zcchc4 Zdhhc17 Zfc3h1 Zfp146 Zfp160 Zfp207 Zfp292 Zfp445 Zfp451 Zfp507 Zfp566 Zfp655 Zfp961 Zmym2 Zmym4 Zng1 Znhit6 Zranb2
Zscan25 Zzz3
